# TRAPPIII protein complex

Organism: Homo sapiens
Source: Gene Ontology annotations
Aspect: cellular component
Evidence codes: IBA biological aspect of ancestor; NAS non-traceable author statement

A complex that functions in anterograde transport at the Golgi and also regulates autophagy. In yeast it includes at least the following subunits: Bet3 (as homodimer), Bet5, Trs20, Trs23, Trs31, Trs33, Trs85. TRAPPIII may include further, as yet undescribed, proteins.

Genes annotated directly (12):
- TRAPPC2B (trafficking protein particle complex subunit 2B): part of, NAS PMID:27066478
- TRAPPC3 (trafficking protein particle complex subunit 3): part of, NAS PMID:27066478
- TRAPPC12 (trafficking protein particle complex subunit 12): part of, NAS PMID:27066478
- TRAPPC4 (trafficking protein particle complex subunit 4): part of, NAS PMID:27066478
- TRAPPC8 (trafficking protein particle complex subunit 8): part of, NAS PMID:27066478; IBA
- TRAPPC6A (trafficking protein particle complex subunit 6A): part of, NAS PMID:27066478
- TRAPPC1 (trafficking protein particle complex subunit 1): part of, NAS PMID:27066478; IBA
- TRAPPC5 (trafficking protein particle complex subunit 5): part of, NAS PMID:27066478; IBA
- TRAPPC2L (trafficking protein particle complex subunit 2L): part of, NAS PMID:27066478
- TRAPPC11 (trafficking protein particle complex subunit 11): part of, NAS PMID:27066478
- TRAPPC2 (trafficking protein particle complex subunit 2): part of, NAS PMID:27066478
- TRAPPC13 (trafficking protein particle complex subunit 13): part of, IBA

Identifier: GO:1990072
Parent terms: is a TRAPP complex; part of Golgi apparatus
